heme transport (GO:0015886)
Mus musculus, miEAA, GO Annotations indirect mature

microRNAs (8):
mmu-miR-26a-5p, mmu-miR-362-5p, mmu-miR-17-5p, mmu-miR-466q, mmu-miR-34b-5p, mmu-miR-654-3p, mmu-miR-7b-5p, mmu-miR-24-3p
